# positive regulation of vascular associated smooth muscle cell dedifferentiation

Organism: Mus musculus
Source: Gene Ontology annotations
Aspect: biological process
Evidence codes: ISO sequence orthology

Any process that activates or increases the frequency, rate or extent of vascular smooth muscle cell dedifferentiation.

Genes annotated directly (1):
- Pdgfb (platelet derived growth factor subunit B): involved in, ISO

Identifier: GO:1905176
Synonyms: positive regulation of vascular smooth muscle cell dedifferentiation; up regulation of vascular smooth muscle cell dedifferentiation; up-regulation of vascular smooth muscle cell dedifferentiation; upregulation of vascular smooth muscle cell dedifferentiation
Parent terms: is a positive regulation of cellular process; is a positive regulation of developmental process; is a regulation of vascular associated smooth muscle cell dedifferentiation
Regulates: positively regulates vascular associated smooth muscle cell dedifferentiation
